Organism: Bos taurus
Source: Gene Ontology annotations
Aspect: molecular function
Evidence codes: IBA biological aspect of ancestor; IDA direct assay; IEA electronic annotation; ISS sequence or structural similarity

Genes annotated directly (1):
- ABHD11 (abhydrolase domain containing 11): enables, IDA PMID:17393225; ISS

Genes annotated directly: enables, IEA (15):
LPL, DAGLB, PNLIP, PLB1, LIPG, PLA1A, PNLIPRP1, LDAH, PNLIPRP3, PLCG2, LIPC, PNLIPRP2, LIPI, LIPH, LIPE

Genes annotated directly: enables, IBA (4):
- FAM135B (family with sequence similarity 135 member B)
- LIPJ
- LIPM
- LIPN

Further genes annotated to more specific terms (94):
- A0A3Q1MI16
- A0ABI0P1I9
- AADAC (arylacetamide deacetylase (esterase))
- ABHD1 (abhydrolase domain containing 1)
- ABHD12 (abhydrolase domain containing 12, lysophospholipase)
- ABHD12B (abhydrolase domain containing 12B)
- ABHD15 (abhydrolase domain containing 15)
- ABHD16A (abhydrolase domain containing 16A, phospholipase)
- ABHD2
- ABHD3 (abhydrolase domain containing 3, phospholipase)
- ABHD4 (abhydrolase domain containing 4, N-acyl phospholipase B)
- ABHD6
- ABHD8 (abhydrolase domain containing 8)
- ASPG (asparaginase)
- CASP6 (caspase 6)
- CCL5 (C-C motif chemokine ligand 5)
- CEL
- DAGLA
- DDHD1 (DDHD domain containing 1)
- DDHD2 (DDHD domain containing 2)
- DGAT1 (diacylglycerol O-acyltransferase 1)
- ENPP2 (ectonucleotide pyrophosphatase/phosphodiesterase 2)
- ENPP7 (ectonucleotide pyrophosphatase/phosphodiesterase 7)
- G3MWX2
- GDE1 (glycerophosphodiester phosphodiesterase 1)
- GDPD2 (glycerophosphodiester phosphodiesterase domain containing 2)
- GDPD3 (glycerophosphodiester phosphodiesterase domain containing 3)
- GPLD1 (glycosylphosphatidylinositol specific phospholipase D1)
- LIPA
- LIPF
- LIPK
- LOC100297709 (patatin-like phospholipase domain containing 3)
- LOC112443425 (group IID secretory phospholipase A2-like)
- LOC507201 (phospholipase A2, group IIA (platelets, synovial fluid))
- LOC521383 (phospholipase A2, group IIA (platelets, synovial fluid))
- LOC613966 (group 10 secretory phospholipase A2)
- LOC615045 (phospholipase A2, membrane associated)
- LYPLA1 (lysophospholipase 1)
- MGLL
- NAPEPLD (N-acyl phosphatidylethanolamine phospholipase D)
- NCEH1 (neutral cholesterol ester hydrolase 1)
- OC90 (otoconin 90)
- PLA2G12B (phospholipase A2 group XIIB)
- PLA2G15 (phospholipase A2 group XV)
- PLA2G16 (phospholipase A2, group XVI)
- PLA2G1B (phospholipase A2 group IB)
- PLA2G2C (phospholipase A2 group IIC)
- PLA2G2D3 (calcium-dependent phospholipase A2 PLA2G2D3)
- PLA2G2D4 (calcium-dependent phospholipase A2 PLA2G2D4)
- PLA2G2E (phospholipase A2 group IIE)
- PLA2G2F (phospholipase A2 group IIF)
- PLA2G3 (phospholipase A2 group III)
- PLA2G4A (phospholipase A2 group IVA)
- PLA2G4B (phospholipase A2, group IVB (cytosolic))
- PLA2G4D (phospholipase A2 group IVD)
- PLA2G4E (phospholipase A2 group IVE)
- PLA2G4F (phospholipase A2 group IVF)
- PLA2G5 (phospholipase A2 group V)
- PLA2G6 (phospholipase A2 group VI)
- PLA2G7 (phospholipase A2 group VII)
- PLAAT1 (phospholipase A and acyltransferase 1)
- PLBD1 (phospholipase B domain containing 1)
- PLBD2 (phospholipase B domain containing 2)
- PLCB1 (phospholipase C beta 1)
- PLCB2 (phospholipase C beta 2)
- PLCB4 (phospholipase C beta 4)
- PLCD1 (phospholipase C delta 1)
- PLCD3 (phospholipase C delta 3)
- PLCD4 (phospholipase C delta 4)
- PLCE1 (phospholipase C epsilon 1)
- PLCG1 (phospholipase C gamma 1)
- PLCH1 (phospholipase C eta 1)
- PLCH2 (phospholipase C eta 2)
- PLCL1 (phospholipase C like 1 (inactive))
- PLCL2 (phospholipase C like 2)
- PLCZ1 (phospholipase C zeta 1)
- PLD1 (phospholipase D1)
- PLD2 (phospholipase D2)
- PLD6 (phospholipase D family member 6)
- PNPLA2 (patatin like phospholipase domain containing 2)
- PNPLA3 (patatin like domain 3, 1-acylglycerol-3-phosphate O-acyltransferase)
- PNPLA4 (patatin like phospholipase domain containing 4)
- PNPLA6 (patatin like phospholipase domain containing 6)
- PNPLA7 (patatin like phospholipase domain containing 7)
- PNPLA8 (patatin like phospholipase domain containing 8)
- PRDX6 (peroxiredoxin 6)
- PROCA1 (protein interacting with cyclin A1)
- SMPD1 (sphingomyelin phosphodiesterase 1)
- SMPD2 (sphingomyelin phosphodiesterase 2)
- SMPD3 (sphingomyelin phosphodiesterase 3)
- SMPD4 (sphingomyelin phosphodiesterase 4)
- SMPD5 (sphingomyelin phosphodiesterase 5)
- SMPDL3A (sphingomyelin phosphodiesterase acid like 3A)
- SMPDL3B (sphingomyelin phosphodiesterase acid like 3B)

GO term: lipase activity
Catalysis of the hydrolysis of a lipid.
Identifier: GO:0016298
Parent terms: is a hydrolase activity, acting on ester bonds
Child terms with annotated genes: sterol ester esterase activity (4); triacylglycerol lipase activity (26); monoacylglycerol lipase activity (12); galactolipase activity (1); diacylglycerol lipase activity (7); phospholipase activity (92)
